Set: Acute otitis media
Species: Homo sapiens
Database: Enrichr library DisGeNET
Set type: genes associated with a disease
Resource: https://www.disgenet.org

Genes (9):
CX3CR1 IFNG IL10 IL1B IL6 MBL2 SERPINE1 TGFB1 TNF
